Organism: Dictyostelium discoideum
Source: Gene Ontology annotations
Aspect: molecular function
Evidence codes: IBA biological aspect of ancestor; IDA direct assay; IMP mutant phenotype; ISS sequence or structural similarity

Genes annotated directly (24):
- DDB_G0270292 (cellulose-binding domain-containing protein): enables, IBA; ISS PMID:15309638
- ecmD (cellulose-binding domain-containing protein): enables, IDA PMID:11488929
- psvA (prespore vesicle protein): enables, IDA PMID:9692967
- DDB_G0287821 (cellulose-binding domain-containing protein): enables, ISS PMID:15309638
- ecmL (cellulose-binding domain-containing protein): enables, ISS PMID:15309638
- celA (cellulase 270-6): enables, IDA PMID:1447151
- DDB_G0270288 (cellulose-binding domain-containing protein): enables, IBA; ISS PMID:15309638
- st15 (cellulose-binding domain-containing protein): enables, IDA PMID:11488929; IBA; ISS PMID:15309638
- ecmF (cellulose-binding domain-containing protein): enables, IBA; ISS PMID:15309638
- DDB_G0284303 (cellulose-binding domain-containing protein): enables, ISS PMID:15309638
- ecmJ (cellulose-binding domain-containing protein): enables, IBA; ISS PMID:15309638
- ecmH (cellulose-binding domain-containing protein): enables, IBA; ISS PMID:15309638
- ecmI (cellulose-binding domain-containing protein): enables, IBA; ISS PMID:15309638
- expl3 (expansin-like protein): enables, IDA PMID:25932374
- DDB_G0270294 (cellulose-binding domain-containing protein): enables, IBA; ISS PMID:15309638
- pspB (prespore protein): contributes to, IMP PMID:8662961 | enables, IDA PMID:9692967
- DDB_G0268446 (cellobiohydrolase I): enables, IDA PMID:24240571
- DDB_G0277191 (cellulose-binding domain-containing protein): enables, ISS PMID:15309638
- ecmK (cellulose-binding domain-containing protein): enables, ISS PMID:15309638
- cotA (spore coat protein sp96): contributes to, IMP (part of spore wall assembly) PMID:8662961
- DDB_G0281233 (cellulose-binding domain-containing protein): enables, ISS PMID:15309638
- cotB (spore coat protein SP70): contributes to, IMP (part of spore wall assembly) PMID:8662961
- DDB_G0270290 (cellulose-binding domain-containing protein): enables, IBA; ISS PMID:15309638
- ecmG (cellulose-binding domain-containing protein): enables, IBA; ISS PMID:15309638

GO term: cellulose binding
Binding to cellulose.
Identifier: GO:0030248
Parent terms: is a polysaccharide binding
